# Hyperostosis corticalis generalisata

Organism: Homo sapiens
Source: Orphanet rare diseases and associated genes

Hyperostosis corticalis generalisata, also known as van Buchem disease, is a rare craniotubular hyperostosis characterized by hyperostosis of the skull, mandible, clavicles, ribs and diaphyses of the long bones, as well as the tubular bones of the hands and feet. Clinical manifestations include increased skull thickness with cranial nerve entrapment causing inconsistent cranial nerve palsies.

Associated genes (2):
- SOST (sclerostin): disease-causing germline mutation(s), PMID:11836356 PMID:20301406
- LRP5 (LDL receptor related protein 5): disease-causing germline mutation(s), PMID:12579474

Identifier: ORPHA:3416
Parent terms: is a Primary bone dysplasia with increased bone density
